# PMC10757967__F3

Organism: Homo sapiens
Source: Harmonizome dataset PFOCR Pathway Figure Associations 2024
Set type: pathway
Association: protein-pathway associations extracted from figures in published literature
Measurement: association by literature curation

Advances in the regulatory mechanisms of mTOR in necroptosis (Pathway Figure Optical Character Recognition, )

Genes (8):
CASP8 TRAF2 FADD RIPK3 TRADD MLKL MTOR RIPK1

Study: PMC10757967
Link: https://pfocr.wikipathways.org/figures/PMC10757967__F3.html
